Organism: Homo sapiens
Source: Gene Ontology annotations
Aspect: biological process
Evidence codes: IDA direct assay

Genes annotated directly (3):
- NRG1 (neuregulin 1): involved in, IDA PMID:10559227
- ERBB3 (erb-b2 receptor tyrosine kinase 3): involved in, IDA PMID:10559227
- EGF (epidermal growth factor): involved in, IDA PMID:10559227

Further genes annotated to more specific terms (155):
ADORA1 MIR33A SNCA CHGA CRHBP IRS1 TNFRSF1A APOE CBARP ATP9A INS CCR2 RAB11FIP5 RHBDF1 NPSR1 PIM3 CYP51A1 GJA1 ERP29 NPFF SERGEF GNAI1 FMR1 GHSR GNAZ
IL12B SYT4 ANXA1 ABCC8 RAB11FIP3 SLC30A1 PTGER3 RHBDF2 NR1H3 HADH MIR146A BMP8A SCT RAP1BL KCNK9 EDN1 RAB11FIP1 KLF7 MIR29B1 MIR766 MIR19A VPS4B PRKN IDH2 NPY2R
DRD2 ADRA2A CD200 ACSL4 HLA-F CARTPT JAGN1 LILRB1 VAMP3 OPRM1 UCP2 NOTCH1 RAP1A PNKD SPI1 TSPO UCN DPH3 MTNR1B TNF RAB7A PSMD9 GRM7 MIR19B1 ABAT
PTGER1 STXBP3 STXBP6 GGCX GNAQ GABBR1 MIR30C1 PLA2R1 HMGCR RAB33B CRY2 SPX INHBA HTR1B NPY5R CYP4F2 CEACAM1 LGALS9 EPHA5 TNFRSF1B ADTRP GNAO1 SYT11 CD74 OPRK1
TFF2 SRRM3 GNAI2 NEUROG1 SYT1 RAP1B LIF CD300A FCGR2B WNK3 INHA TACR2 SIRT4 C9orf72 IL1B OSM DRD4 PDE8B IL1RAPL1 WDR41 PDE1C RSAD2 TIFAB NMU VAMP8
CRY1 F2R MIR93 FFAR4 NPVF FGF23 CCN3 KCNJ11 IL12A KCNB1 DCANP1 INHBB STK39 ADRA2C FRMD4A P2RY1 CD84 MIDN NMB NCKAP1L IL11 FAM3D DRD3 SMCR8 CDK5
FOXO1 MIR199A1 REST ADRA2B LEP

GO term: negative regulation of secretion
Any process that stops, prevents, or reduces the frequency, rate or extent of the controlled release of a substance from a cell or a tissue.
Identifier: GO:0051048
Synonyms: down regulation of secretion; down-regulation of secretion; downregulation of secretion
Parent terms: is a regulation of secretion; is a negative regulation of transport
Regulates: negatively regulates secretion
Child terms with annotated genes: negative regulation of peptide secretion (37); negative regulation of gamma-aminobutyric acid secretion (2); negative regulation of icosanoid secretion (3); negative regulation of renal sodium excretion (1); negative regulation of gastric acid secretion (4); negative regulation of mucus secretion (1); negative regulation of pancreatic juice secretion (3); negative regulation of bile acid secretion (2); negative regulation of secretion by cell (138); negative regulation of saliva secretion (3); negative regulation of defecation (1)
